Organism: Mus musculus
Source: miEAA, miRBase Seed family mature

microRNAs (1):
- mmu-miR-451a

microRNA set: AACCGUU
